# Bowenoid papulosis

Organism: Homo sapiens
Source: Enrichr library Rare Diseases AutoRIF Gene Lists
Set type: genes associated with a disease
Resource: https://amp.pharm.mssm.edu/geneshot/

Genes (27):
- EIF4EBP1 (eukaryotic translation initiation factor 4E binding protein 1)
- GATA3 (GATA binding protein 3)
- XIAP (X-linked inhibitor of apoptosis)
- ITCH (itchy E3 ubiquitin protein ligase)
- CKAP4 (cytoskeleton associated protein 4)
- GAN (gigaxonin)
- NMS (neuromedin S)
- BIRC3 (baculoviral IAP repeat containing 3)
- CDKN2A (cyclin dependent kinase inhibitor 2A)
- MCM2 (minichromosome maintenance complex component 2)
- PTGS2 (prostaglandin-endoperoxide synthase 2)
- AICDA (activation induced cytidine deaminase)
- STAR (steroidogenic acute regulatory protein)
- IL18 (interleukin 18)
- MCM5 (minichromosome maintenance complex component 5)
- PCNA (proliferating cell nuclear antigen)
- LAT (linker for activation of T cells)
- MYC (MYC proto-oncogene, bHLH transcription factor)
- KL (klotho)
- MAL (mal, T cell differentiation protein (MAL blood group))
- NPS (neuropeptide S)
- KIT (KIT proto-oncogene, receptor tyrosine kinase)
- RHO (rhodopsin)
- BIRC2 (baculoviral IAP repeat containing 2)
- MKI67 (marker of proliferation Ki-67)
- CD68 (CD68 molecule)
- CD4 (CD4 molecule)
